Suncus megalurus: curated Gene Ontology annotations
Source: UniProt-GOA
Evidence codes: ISS sequence or structural similarity

mitochondrial electron transport, NADH to ubiquinone (biological process, GO:0006120)
- MT-ND2 (NADH-ubiquinone oxidoreductase chain 2): involved in, ISS

mitochondrial respiratory chain complex I assembly (biological process, GO:0032981)
- MT-ND2: involved in, ISS

mitochondrial inner membrane (cellular component, GO:0005743)
- MT-ND2: located in, ISS

NADH dehydrogenase (ubiquinone) activity (molecular function, GO:0008137)
- MT-ND2: enables, ISS
